Organism: Homo sapiens
Source: ChEA3 tissue library, pancreas
Content: genes co-expressed with the factor in samples of this tissue

Co-expressed genes (300):
PANO1, RPL21P10, RPL7AP60, HOATZ, BLZF2P, RSPH10B2, RP11-382D8.5, DUXAP7, RP11-805L22.2, GLUD1P2, ELOCP22, RP11-480I12.9, EIF5AP2, MAGEB10, NANOGNB, CTA-242H14.1, SLC7A13, PMCHL1, RFTN1P1, DPPA3P2, OR51E2, RP13-130D24.1, RPL35AP31, RP11-231P20.6, CTD-2651B20.5,
RPL13AP6, OLAH, RPL35AP33, RPS23P6, RSPH10B, RP5-961K14.2, RP11-203I16.7, C2orf80, RP11-1348G14.1, TERB2, BEST4, ABCC6P2, POTEH, RPL12P43, USP9YP3, GJA9, RP11-534L20.4, CTD-2547L16.3, SHC1P2, SDR16C6P, RP11-209M4.1, RP11-844G16.1, TRIM60, TSGA13, RP11-159F24.2,
RP11-34P1.1, MTCO1P25, RP3-337H4.6, RP11-266I3.1, SNTN, MINAR2, CA6, C16orf89, RP11-77H9.1, RP11-364B6.2, RP1-217P22.2, CRIPTO3, STMND1, SPACA7, NOTO, RPS3AP4, OTUD6A, RP11-124D2.7, R3HDM2P2, LRRC43, PARD6A, MTND1P10, RP11-380G5.3, OGFOD1P1, ATP1B4,
NRL, PIWIL3, AKR1B10P2, WASHC2FP, ADAM5, DYNLRB2, INSM2, AP000580.1, OXCT2, CHID1, RP11-466F5.6, WASHC2EP, RP11-266L9.1, SMCO3, TRNAU1AP, SLC19A4P, RP11-63A23.2, CCDC38, ZNF689, RPL17P51, RP11-486A14.1, FTLP6, GPR12, EXD1, SCGB2A2,
RP11-366M4.15, HMGN1P10, AL049794.1, RP11-81A22.5, RP11-1016B18.1, WNT9B, AP000797.1, ARHGAP42P5, IL17D, YTHDF2P1, NR1I3, CD300LD, CTC-539A10.7, RPL29P28, GVQW1, PRR19, C16orf95, ANKRD16, RP11-492D6.3, LRRC27, RPL15P18, FUT2BP, MED19, ACTG1P9, RP11-89K11.1,
HMGB1P8, RPL21P116, NDUFAF4P1, AC068044.1, KRT18P24, RP11-99A14.1, RP11-195C7.2, ZNF487, FAM24B, CCDC81, TEX30, RAD17P2, ZIK1P1, RNF222, FLG2, RPSAP19, ARHGAP42P4, RPL13P6, RP11-791G16.2, RAET1E, ZNHIT2, LRRC10, RPL7AP73, KRT18P59, CTD-2086L14.1,
BMS1P15, MGAT4EP, NELL1, VWC2, OR7E46P, CTD-2184D3.1, PMF1, RBMY2FP, RP11-570G20.1, IGSF22, XXBAC-BCX105G6.12, RP11-126M14.1, RPL13AP3, YWHAEP7, AC111200.2, ASZ1, PNLIPP1, RP11-140L24.3, SUGT1P2, RP11-864I4.1, OLA1P2, RP11-465N4.2, AL360294.1, EIF4A1P13, RP11-793K1.1,
RPL23AP63, RP11-310N16.1, GDF5-AS1, DAND5, AC241377.1, RP11-333A23.2, RP11-165H4.2, NEURL2, YEATS4, INGX, HMGB1P4, CROCCP4, ZSCAN10, TTLL9, RP4-612B18.1, C1orf141, AQP11, POTEM, RP11-167N24.3, RP11-295P9.2, RPL21P50, ZNF101P1, RPL13AP, THTPA, RP11-624L12.1,
CRIPTO, RPL12P8, RP11-290O12.1, RP11-294O2.1, RP11-114F3.5, RP11-983G14.3, UNGP1, RP11-566K19.12, SLC25A21, SPESP1, RP11-151H2.3, RP11-452G18.2, ZFPL1, CRYGC, NDUFS5P2, AC116050.1, FTLP10, RP11-254G11.1, UBE2Q2P16, DOCK8-AS1, AC008850.3, OR7E43P, LA16C-60G3.6, RPL17P49, RP11-5O23.1,
RP11-390M11.1, KB-1582A10.1, CLEC3A, TSSC4, CTD-2182N23.1, ZNF620, RNASE4, GUCA2A, RP11-325E5.4, RPL12P26, RP11-234N17.1, RPL21P132, DEAF1, C20orf144, RPL22P19, RP11-323I15.2, MYL11, DORIP1, AC136612.1, LRTOMT, RP11-389O22.5, RP11-315D16.2, SLIRP-OT1, RP11-107F6.4, RPS15AP40,
AP000797.2, RPS19P3, LRRN4CL, CTD-2014N11.1, FANCD2OS, FRMD8P1, RP5-1068B5.1, SNX25P1, ETNPPL, RP11-567O18.1, PRR13P5, RPL13P2, GPATCH3, TMA16P2, ZNF716, ZNF771, SDHAF2, AL354828.1, SUGT1P3, PHAF1, RPL17P45, RP11-108B14.4, RPL23AP16, RPS2P24, RP11-114G11.3,
RPLP1P13, RP11-429A20.2, RPL17P40, RP11-81A1.3, RPL34P1, RP11-506B6.7, ASB18, RP11-179H18.5, VDAC1P4, FBXW10, FDPSP3, RPL13P, RP11-324J13.1, CTD-2542C24.2, AC009963.3, RBMX2P3, ULK4P3, RP11-1042B17.2, PTMAP5, RP11-366I13.3, RP11-740N7.4, NTHL1, AP002381.2, RP11-236P24.1, FIMP1

Transcription factor: FOXI3 (forkhead box I3)
